Gene list: PMC5011717-srep32976-s4.csv--down
Species: Homo sapiens
Database: Enrichr library Rummagene signatures
Study: PMC5011717
Set type: gene sets mined from supplementary tables of open-access papers
Resource: https://rummagene.com/

Labelled down (609):
EXOSC10, PJA1, IL2RB, COX10, TMEM181, PAXX, PRKCQ, BACH2, KLF12, PABPC3, CD5, MPHOSPH10, RPL4, GTF3A, CD3E, EIF2B1, NUP160, SUN2, TTC3, EIF3L, NKTR, SLC38A1, TRAF3IP3, MRI1, ELP2,
CA5B, ITGB7, PLSCR3, CD27, NAT10, IMP3, APEX1, ZNF395, EEIG1, HLA-DMB, BUD23, SLAMF6, PELP1, LDHB, RPL5, NMT2, DROSHA, TESPA1, TMEM243, FAM162A, RPL13, SETSIP, ABLIM1, RTTN, STK39,
ANAPC1, EEF2, DBP, MLLT6, HOOK1, RPL3, LIG1, FTSJ1, DHRS3, TRIM32, UNG, COMMD3-BMI1, RPS5, SRPRB, PRKCH, EIF3K, POP5, COG2, AP3M2, WDR54, RNF216, GORASP2, PAFAH2, S1PR1, RTL6,
ETS1, RPL23A, ARL2BP, KLRG1, PTPRF, PRAG1, RPL18, GPD1L, RPA2, ADARB1, WDR6, UXT, RECK, KRT73, PPP1R2P1, ZNF22, TBC1D4, GIMAP5, WDCP, AIP, RPSA2, SRP68, PLEKHA1, SH2D1B, RNF4,
EOMES, PIK3IP1, GPR18, TYSND1, BUB3, TOP2B, RBM4B, WDR82, TOMM70, CD96, SRRM1, BMI1, CDC25B, MATK, MRPL9, MCM3, SF3B3, LCK, NOSIP, TRIM68, MRPS6, RETREG1, SET, RASA3, NOA1,
KHDC4, HIBADH, ANXA2R, TLE5, SMAD3, TMEM209, L3MBTL2, DNAJB1, CD3D, PPRC1, URGCP, ATF7IP2, VPREB3, BIN1, GPR183, GATA3, ZNF263, CXCR5, ZCCHC14, EEF1B2, RAI1, FAM43A, MMS19, SYPL1, MBLAC2,
ITFG2, U2AF1L4, ZZZ3, SYTL2, GZMM, PHB1, NOP2, SIT1, TRRAP, DENND11, OXNAD1, FAM117B, SPOCK2, NIBAN3, CRIP2, RPL13A, BCL11B, PCNT, TRIM44, CXXC5, ID3, ZBTB4, STAT4, RPS28, MRPS26,
RACK1, GSPT2, LYAR, HNRNPA0, CARMIL2, PKIA, ZNF329, LEF1, TOMM22, DPP4, HVCN1, NXT1, NFATC3, TSR2, PLEKHB1, ARHGEF18, LPXN, NDUFAF4, EEF1A1P5, HSPH1, PRPS1, BANK1, GZMK, OSBPL10, NUCLEOLIN,
LRATD2, NOL6, MRM3, NCALD, THEMIS, RPL15, CARD11, SATB1, PPP1R13B, EXOSC6, RSAD1, SEPTIN9, EIF3H, USP36, RORC, LYRM7, MEF2D, PRKRA, EIF2S3, POLR1E, ZBTB9, SERTAD2, ZNF266, RAPGEF6, TEX10,
TRAPPC6A, SBK1, EIF4B, EP400, PRPF4, PABPC4, SBF1, TTC27, ZBTB40, MCM3AP, HSPA8, RPL11, FAM171A1, ZSCAN2, SGSM2, VEGFB, DSC1, PPP1R2, XPO4, GIMAP7, CERK, SAE1, DDX47, FGF9, LEPROTL1,
NOP53, PHC1, PPP1R16B, YJU2B, RBM14-RBM4, FYN, SEPTIN6, BBS2, POGLUT1, CD28, RPUSD2, TSEN54, MORC2, RPL36, MAN1C1, FCMR, PPP3CC, MFNG, CLEC2D, DHX30, UBQLN4, ROBO3, DENND2D, TMX2, TMEM203,
DYRK2, OSGEPL1, MEX3C, HSF2, EIF3D, PRPF8, CCR7, XRCC6, ZAP70, MRFAP1L1, TENT4A, ATP1A1, HPCAL4, TSHZ1, ZNF836, THUMPD1, ITPR3, NKRF, GEMIN4, CCDC102A, RPS16, CBX7, GIMAP6, LY9, SDAD1,
CEP41, URI1, KLHL3, RBM14, BAG3, TRIB2, LPIN1, DDX27, FCRLA, RNMT, RANGAP1, ELP3, SPTAN1, ACACB, NOP56, EIF4A2, PRF1, CAMK2N1, CUTA, AKR1B1, FNBP4, ZNF561, SUN1, RPL14, ZNF607,
NSG1, RRP1B, RP9, CACNA2D3, RAB11FIP3, LCMT2, ABHD14A, SARAF, MPRIP, ZBTB20, CD7, PLCG1, SOX8, NR2C2AP, FBXO21, MDC1, EIF3F, WDR59, TMEM204, CD160, PVRIG, DGKA, IMPDH2, PAN2, SLC41A3,
RNF125, RBBP7, FBL, GNG7, UFM1, BMS1, PURA, CACNA2D2, CD2, RIOX1, VMA21, ILF3, FLT3LG, ATP6V0E2, RFTN1, CCT7, RPS23, SHISAL2A, CD79A, LRIG1, DBNDD1, CRY2, DDX18, EEF1G, TTC4,
GRPEL2, APRT, RPL10A, AUTS2, ABCE1, TXLNA, CDK5RAP1, MAP4K1, TC2N, NELL2, ACKR3, AXIN2, SLAMF1, IARS1, CHD6, TOMM20, DOCK9, SESN1, RASGRP1, SH2D1A, LAS1L, SF3A3, AFF3, LBH, TRAF5,
ASF1A, ASTE1, SNX25, CFAP68, RPSA, SKIC3, P2RY10, SIDT1, THAP11, GRAPL, PAQR8, HSP90AB3P, MRPS27, ODF2, RPL22, SEMA4F, GLOD4, MAGEE1, ATIC, ECI2, FEZ1, CD3G, PABPC1, GARRE1, FLNB,
EPRS1, CARNS1, LRRN3, AKAP11, ZNF267, EEF1A1, TSPYL6, PHF10, USP13, FBXO31, UBASH3A, GTPBP8, GCN1, RSL1D1, CD247, RPS19, GRAP, HLA-DOA, DDX24, EIF2S3B, DPH2, LTBP3, TNFRSF25, MOAP1, PRKCA,
NUP210, EHBP1, MTSS1, RPLP1, VSIG1, ITK, CPSF4, TXK, LAT, MRFAP1, FCGBP, CCND2, ALDOC, NUP43, KLRB1, HACD3, ANAPC16, TSPYL1, ITPKB, ALG8, DFFA, PMPCA, PYHIN1, PTPRCAP, BLK,
ASXL1, DIS3L, LRPPRC, BCL2, METAP1, PITPNC1, TIMM22, FASN, PATJ, ZSCAN18, SP4, EIF3E, THOC1, POLR1C, RASSF7, SLC4A7, SIRPG, ZBTB25, PASK, EPHA1, UTP4, TMEM138, REV1, ABCB1, SIGIRR,
BCL11A, BOD1L2, ZNF831, CD40LG, SUMF2, RPS3, FOXO1, CFAP410, CBLB, SIN3A, HOPX, CD6, BOD1, USP24, ZNF275, BCL9L, PCSK7, EPHX2, ESYT1, POLE3, NACA, ZNF512, FCER1A, TMEM106B, IL27RA,
PRPF19, MALT1, EXOSC2, TMEM109, ST6GAL1, TMEM150A, NIPAL3, TCF7, SYNJ2BP, RPS4X, DNAJA3, ZMYND11, CFAP20, KRTCAP2, IGIP, ZNF841, ANKRD46, KLHL22, MAGED1, BCL9, PSMC5, RPL19, DPH5, LIPT1, NCR3,
ZBTB14, DNMT1, ABHD15, IL11RA, SKAP1, MTRFR, NR3C2, VIPR1, SLC7A6, SNU13, RPL7A, CYFIP2, FN3KRP, GTF3C2, ARL4C, PARP1, PPP1R2B, IL7R, SELENOM, JADE2, LAX1, NPRL2, WDR75, UBE2Q2, PEBP1,
MXD4, GLS, RPP21, TADA1, DKC1, SHMT2, ZNF562, GGA2, HMGN1, ATP8B2, RUNX3, PFAS, GPR68, MNDA, ZFP82, HSP90AB1, NUP88, DOCK10, KIF5C, LDLRAP1, ECHDC2, HSPA9, TRIT1, MAP3K4, EVL,
TRAF3IP2, ESYT2, CRY1, STRBP, ATM, SIRPB1, LANCL1, ARIH2, SLC5A6
